# axonemal dynein complex assembly

Organism: Homo sapiens
Source: Harmonizome dataset GO Biological Process Annotations 2023
Set type: biological process
Association: gene-biological process associations from curated gene annotations
Measurement: association by literature curation

The aggregation, arrangement and bonding together of a set of components to form an axonemal dynein complex, a dynein complex found in eukaryotic cilia and flagella, in which the motor domain heads interact with adjacent microtubules to generate a sliding force which is converted to a bending motion. (Gene Ontology, GO_0070286)

Genes (38):
CCDC39, CCDC40, CCDC63, CFAP100, CFAP73, CLXN, CRNN, DNAAF1, DNAAF10, DNAAF11, DNAAF19, DNAAF2, DNAAF3, DNAAF4, DNAAF5, DNAAF6, DNAAF8, DNAH1, DNAH17, DNAH2, DNAH5, DNAH7, DNAH8, DNAI1, DNAI2,
DNAI3, DNAI4, DNAL1, DRC2, LRRC61, NISCH, ODAD1, ODAD2, ODAD3, ODAD4, SPAG1, TTC12, ZMYND10

Link: http://amigo.geneontology.org/amigo/term/GO_0070286
